GO term: mast cell degranulation
Species: Homo sapiens
Database: Gene Ontology annotations
Description: The regulated exocytosis of secretory granules containing preformed mediators such as histamine, serotonin, and neutral proteases by a mast cell.
Identifier: GO:0043303
Synonyms: mast cell granule exocytosis
Parent terms: is a lysosome localization; is a leukocyte degranulation; is a establishment of organelle localization; part of mast cell activation involved in immune response; part of mast cell mediated immunity
Child terms with annotated genes: serotonin secretion by mast cell (1); histamine secretion by mast cell (4)
Aspect: biological process
Evidence codes: IBA biological aspect of ancestor; IDA direct assay; IEA electronic annotation; IMP mutant phenotype; ISS sequence or structural similarity; NAS non-traceable author statement; TAS traceable author statement

Genes annotated directly (18):
- GRP (gastrin releasing peptide): involved in, ISS; IEA
- CHGA (chromogranin A): involved in, IDA PMID:21214543
- IGHE (immunoglobulin heavy constant epsilon): involved in, IDA PMID:33840121; IDA PMID:8551243
- CBL (Cbl proto-oncogene): involved in, IEA
- MILR1 (mast cell immunoglobulin like receptor 1): involved in, ISS
- GNAQ (G protein subunit alpha q): involved in, IDA PMID:28288109; IDA PMID:34789875
- GNAI1 (G protein subunit alpha i1): involved in, IDA PMID:34789875
- SCN11A (sodium voltage-gated channel alpha subunit 11): involved in, IEA
- MRGPRX2 (MAS related GPR family member X2): involved in, IDA PMID:22069323; IDA PMID:28288109; IDA PMID:34789875
- NR4A3 (nuclear receptor subfamily 4 group A member 3): involved in, ISS; IEA
- RAB44 (RAB44, member RAS oncogene family): involved in, IMP PMID:33641252
- FCER1A (Fc epsilon receptor Ia): involved in, IMP PMID:8551243
- PIK3CD (phosphatidylinositol-4,5-bisphosphate 3-kinase catalytic subunit delta): involved in, TAS PMID:20940048
- GPR15LG (G protein-coupled receptor 15 ligand): involved in, IMP PMID:35704588
- KIT (KIT proto-oncogene, receptor tyrosine kinase): involved in, IMP PMID:20100931
- CLNK (cytokine dependent hematopoietic cell linker): involved in, IBA; IEA
- S100A13 (S100 calcium binding protein A13): involved in, NAS PMID:10051426
- PIK3CG (phosphatidylinositol-4,5-bisphosphate 3-kinase catalytic subunit gamma): involved in, TAS PMID:17290298

Further genes annotated to more specific terms (4):
- BTK (Bruton tyrosine kinase)
- LYN (LYN proto-oncogene, Src family tyrosine kinase)
- SLC18A2 (solute carrier family 18 member A2)
- SNAP23 (synaptosome associated protein 23)
